GO term: muscle tendon junction
Species: Xenopus tropicalis
Database: Gene Ontology annotations
Description: A cell-substrate junction found at the terminal anchorage site of skeletal muscle cells to tendons.
Identifier: GO:0005927
Synonyms: myotendinous junction
Parent terms: is a cell-substrate junction
Aspect: cellular component
Evidence codes: IBA biological aspect of ancestor

Genes annotated directly (1):
- smpx (small muscle protein X-linked): is active in, IBA
